Organism: Homo sapiens
Source: Harmonizome dataset PFOCR Pathway Figure Associations 2024
Set type: pathway
Association: protein-pathway associations extracted from figures in published literature
Measurement: association by literature curation

Genes (17):
RAC1 TRAF6 LTA AKT1 LY96 TNF IRAK1 IRF3 NOD1 NOD2 SOCS1 IRAK4 MYD88 FOS RIPK2 JUN IRF5

Gene set: PMC11049089__F1
Signaling cascades of TLR4 and TLR2 receptors (Pathway Figure Optical Character Recognition, )
Study: PMC11049089
Link: https://pfocr.wikipathways.org/figures/PMC11049089__F1.html
